Organism: Homo sapiens
Source: Enrichr library DisGeNET
Set type: genes associated with a disease
Resource: https://www.disgenet.org

Genes (9):
EYA1 EYA2 EYA4 RBCK1 SALL1 SHARPIN SIX1 SIX5 TFAP2A

Gene list: Branchio-Oto-Renal Syndrome
